RNA transmembrane transporter activity
Bos taurus, Gene Ontology annotations

Enables the transfer of RNA, ribonucleic acid, from one side of a membrane to the other.

Identifier: GO:0051033
Parent terms: is a nucleic acid transmembrane transporter activity
Aspect: molecular function
Evidence codes: IBA biological aspect of ancestor

Genes annotated directly (1):
- SIDT2 (SID1 transmembrane family member 2): enables, IBA
